mRNA processing
Gallus gallus, Gene Ontology annotations

Any process involved in the conversion of a primary mRNA transcript into one or more mature mRNA(s) prior to translation into polypeptide.

Identifier: GO:0006397
Parent terms: is a RNA processing; is a mRNA metabolic process
Child terms with annotated genes: mRNA splicing, via spliceosome (214); 7-methylguanosine mRNA capping (5); mRNA 3'-end processing (31); mRNA splicing, via endonucleolytic cleavage and ligation (3); mitochondrial mRNA processing (2)
Aspect: biological process
Evidence codes: IBA biological aspect of ancestor; IEA electronic annotation; ISS sequence or structural similarity

Genes annotated directly (7):
- ZC3H13 (zinc finger CCCH-type containing 13): involved in, IBA
- METTL14 (methyltransferase like 14): involved in, ISS
- NUDT21 (nudix hydrolase 21): involved in, IBA; IEA
- METTL16 (methyltransferase like 16): involved in, IEA; ISS
- SRRM4 (serine/arginine repetitive matrix 4): involved in, IBA; IEA
- DDX42 (DEAD-box helicase 42): involved in, IBA
- CBLL1 (Cbl proto-oncogene like 1): involved in, ISS

Genes annotated directly: involved in, IEA (51):
U2SURP PTBP2 PTBP3 SMNDC1 BCAS2 SUGP1 PRPF3 CHERP SF3A2 PTBP1 SF3A1 PRMT9 LSM1 USP39 HNRNPLL ERN1 TRMT61A RBBP6 SURF6 ADARB1 AKAP8L A0A8V1ADT8 LOC101749377 SRRM1 SSU72
MYG1 THOC2 SUGP2 VIRMA DBR1 YTHDC1 ERN2 THOC7 PRPF38B TRMT61B RBM23 SMN TRMT6 NSUN2 PCIF1 RNASEL RBM25 CMTR1 CASC3 SFSWAP GPATCH1 METTL3 SYF2 NXF1 ALKBH5
TRMT10C

Further genes annotated to more specific terms (235):
A0A8V0X1H8, A0A8V0X8W5, A0A8V0X9V7, A0A8V0XAG1, A0A8V0XD43, A0A8V0XSS0, A0A8V0XSV3, A0A8V0XSV8, A0A8V0XT48, A0A8V0XTI2, A0A8V0XTN3, A0A8V0XTQ2, A0A8V0XUF3, A0A8V0XUJ3, A0A8V0XUT2, A0A8V0XX46, A0A8V0XXZ9, A0A8V0XYA7, A0A8V0XYH9, A0A8V0XYQ4, A0A8V0XZ70, A0A8V0XZ90, A0A8V0XZ92, A0A8V0XZB1, A0A8V0XZC8,
A0A8V0XZG3, A0A8V0XZU9, A0A8V0Y036, A0A8V0Y0B1, A0A8V0Y0Q4, A0A8V0Y0W1, A0A8V0Y1R2, A0A8V0Y231, A0A8V0Y249, A0A8V0Y2T6, A0A8V0Y2U6, A0A8V0Y2Y5, A0A8V0Y399, A0A8V0Y3C2, A0A8V0Y3D2, A0A8V0Y3P0, A0A8V0Y3P4, A0A8V0Y5E7, A0A8V0Y5T9, A0A8V0Y6I6, A0A8V0Y6P7, A0A8V0Y7K1, A0A8V0Y7Q6, A0A8V0YUS2, A0A8V1AMD1,
AAR2, ANGEL2, AQR, BCLAF3, BUD13, BUD31, C9orf78, CACTIN, CCDC84, CCDC94, CDC40, CDC5L, CDC73, CDK13, CELF1, CELF2, CELF3, CELF4, CELF5, CELF6, CFAP410, CLNS1A, CLP1, CMTR2, COIL,
CPSF2, CPSF3, CPSF4, CPSF6, CPSF7, CRNKL1, CSTF1, CSTF2, CSTF3, CTNNBL1, CWC15, CWC22, CWC25, CWF19L2, DCPS, DDX17, DDX20, DDX41, DDX46, DDX5, DGCR14, DHX38, DHX40, DHX8, DNAJC17,
EFTUD2, EIF4A3, FAM179B, FIP1L1, FIP1L1L, GEMIN2, GEMIN4, GEMIN5, GEMIN7, GEMIN8, GPKOW, HNRNPA1, HNRNPA3, HNRNPM, HNRNPU, HNRNPUL1, HTATSF1, ISY1, KHDC4, LEO1, LOC112530002, LOC121107541, LOC121108097, LOC121112994, LOC422214,
LOC422901, LSM10, LSM11, LSM3, LSM4, LSM5, LSM6, LSM8, LUC7L, LUC7L2, LUC7L3, MFAP1, MTPAP, NCBP1, NCBP2, NCL, NHP2, PAF1, PAPD4, PAPOLB, PAXBP1, PCF11, PHF5A, PLRG1, PPIE,
PPIL1, PRMT5, PRMT7, PRPF19, PRPF38A, PRPF4, PRPF40A, PRPF4B, PRPF6, PRPF8, PSIP1, QKI, RAB33A, RBM10, RBM14, RBM17, RBM20, RBM22, RBM41, RBM6, RBMXL1, RNF113B, RNGTT, RNMT, RNPC3,
RNPS1, RPRD1A, RPRD1B, RPRD2, RSRC1, RSRP1, RTCB, SART3, SCAF11, SDE2, SETX, SF3A3, SF3B1, SF3B3, SF3B4, SF3B5, SF3B6, SFPQ, SLBP, SLIRP, SLU7, SMU1, SNIP1, SNRNP200, SNRNP25,
SNRNP35, SNRPA1, SNRPB2, SNRPC, SNRPD1, SNRPD2, SNRPD3, SNRPE, SNRPF, SNRPGP15, SNRPN, SNW1, SRPK1, SRPK2, SRSF1, SRSF10, SRSF6, STRAP, TBRG4, TFIP11, TRA2A, TRA2B, TSSC4, TXNL4A, U2AF1,
USP4, USP49, WBP4, WDR33, ZBTB8OS, ZC3H14, ZCCHC8, ZCRB1, ZMAT2, ZRSR2
